Disease: tauopathy
Species: Saccharomyces cerevisiae S288C
Database: Alliance of Genome Resources disease annotations
Description: A neurodegenerative disease that has material basis in the pathological aggregation of tau protein in so-called neurofibrillary tangles (NFT) in the human brain.
Identifier: DOID:680
Synonyms: tauopathies
Parent terms: is a neurodegenerative disease
Child terms with annotated genes: Alzheimer's disease (130); progressive supranuclear palsy (2)
Evidence codes: IEA electronic annotation

Associated genes (3):
- CDC28 (cyclin-dependent serine/threonine-protein kinase CDC28): implicated via orthology, IEA based on Cdk1 (Dme)
- SMB1 (mRNA splicing protein SMB1): implicated via orthology, IEA based on SmB (Dme)
- BUD5 (Ras family guanine nucleotide exchange factor BUD5): implicated via orthology, IEA based on RAPGEF3 (Hsa)

Further genes annotated to more specific terms (131):
- AAC1 (ADP/ATP carrier protein AAC1)
- AAC3 (ADP/ATP carrier protein AAC3)
- AAD10 (putative aryl-alcohol dehydrogenase)
- AAD14 (putative aryl-alcohol dehydrogenase)
- AAD3 (putative aryl-alcohol dehydrogenase)
- AAD4 (putative aryl-alcohol dehydrogenase)
- ALD2 (aldehyde dehydrogenase (NAD(+)) ALD2)
- ALD3 (aldehyde dehydrogenase (NAD(+)) ALD3)
- ALD4 (aldehyde dehydrogenase (NADP(+)) ALD4)
- ALD5 (aldehyde dehydrogenase (NAD(P)(+)) ALD5)
- ALD6 (aldehyde dehydrogenase (NADP(+)) ALD6)
- AQY1 (Aqy1p)
- ARG1 (argininosuccinate synthase)
- ATP1 (F1F0 ATP synthase subunit alpha)
- ATP16 (F1F0 ATP synthase subunit delta)
- ATP20 (F1F0 ATP synthase subunit g)
- ATP5 (F1F0 ATP synthase subunit 5)
- BAR1 (aspartyl protease BAR1)
- BNI4 (Bni4p)
- CAT2 (carnitine O-acetyltransferase CAT2)
- CCC2 (Cu(2+)-transporting P-type ATPase CCC2)
- CDC42 (Rho family GTPase CDC42)
- CDC55 (protein phosphatase 2A regulatory subunit CDC55)
- CLA4 (serine/threonine protein kinase CLA4)
- CMD1 (calmodulin)
- CNB1 (calcineurin regulatory subunit B)
- COR1 (ubiquinol--cytochrome-c reductase subunit COR1)
- CYM1 (pitrilysin family metalloprotease)
- DNM1 (dynamin-related GTPase DNM1)
- DYN1 (dynein heavy chain)
- ECM10 (Hsp70 family ATPase ECM10)
- EFT1 (elongation factor 2)
- EFT2 (elongation factor 2)
- ENO1 (phosphopyruvate hydratase ENO1)
- ENO2 (phosphopyruvate hydratase ENO2)
- ERG11 (sterol 14-demethylase)
- ERR1 (phosphopyruvate hydratase ERR1)
- ERR2 (phosphopyruvate hydratase ERR2)
- ERR3 (phosphopyruvate hydratase ERR3)
- ERV25 (Erv25p)
- ESS1 (peptidylprolyl isomerase ESS1)
- FIS1 (Fis1p)
- FMS1 (polyamine oxidase)
- FUS3 (mitogen-activated serine/threonine-protein kinase FUS3)
- FZO1 (mitofusin)
- GDH1 (glutamate dehydrogenase (NADP(+)) GDH1)
- GDH3 (glutamate dehydrogenase (NADP(+)) GDH3)
- GLN1 (glutamate--ammonia ligase)
- GLR1 (glutathione-disulfide reductase GLR1)
- GSH2 (glutathione synthase)
- GTT2 (glutathione transferase GTT2)
- HMG1 (hydroxymethylglutaryl-CoA reductase (NADPH) HMG1)
- HMG2 (hydroxymethylglutaryl-CoA reductase (NADPH) HMG2)
- HMX1 (Hmx1p)
- HOG1 (mitogen-activated protein kinase HOG1)
- HOS4 (Hos4p)
- HRR25 (serine/threonine protein kinase HRR25)
- HSC82 (Hsp90 family chaperone HSC82)
- HSF1 (stress-responsive transcription factor HSF1)
- HSP60 (chaperone ATPase HSP60)
- HSP82 (Hsp90 family chaperone HSP82)
- HST2 (histone deacetylase HST2)
- IFA38 (ketoreductase)
- IKS1 (protein kinase IKS1)
- KGD2 (dihydrolipoyl transsuccinylase)
- KIN28 (TFIIH complex serine/threonine-protein kinase subunit KIN28)
- KSS1 (mitogen-activated serine/threonine-protein kinase KSS1)
- MAS1 (mitochondrial processing peptidase)
- MCM2 (MCM DNA helicase complex subunit MCM2)
- MEC1 (protein kinase MEC1)
- MGM1 (dynamin-related GTPase MGM1)
- MRE11 (MRX complex nuclease subunit)
- MRK1 (putative serine/threonine protein kinase MRK1)
- MSL1 (U2 snRNP complex subunit MSL1)
- NHP10 (Nhp10p)
- NMA111 (Nma111p)
- NOP13 (Nop13p)
- OGG1 (8-oxoguanine glycosylase OGG1)
- PEP1 (type I sorting receptor)
- PEP4 (proteinase A)
- PET9 (ADP/ATP carrier protein PET9)
- PHO85 (cyclin-dependent serine/threonine-protein kinase PHO85)
- PKC1 (protein kinase C)
- PLC1 (phosphatidylinositol phospholipase C)
- RAD3 (TFIIH/NER complex ATP-dependent 5'-3' DNA helicase subunit RAD3)
- RCK2 (serine/threonine protein kinase RCK2)
- RIM11 (serine/threonine protein kinase RIM11)
- RPT6 (proteasome regulatory particle base subunit RPT6)
- SEC17 (alpha-soluble NSF attachment protein SEC17)
- SIR2 (NAD-dependent histone deacetylase SIR2)
- SKM1 (putative serine/threonine protein kinase SKM1)
- SKO1 (Sko1p)
- SNP1 (U1 snRNP complex subunit SNP1)
- SOD1 (superoxide dismutase SOD1)
- SOD2 (superoxide dismutase SOD2)
- SPT15 (TATA-binding protein)
- SSA1 (Hsp70 family ATPase SSA1)
- SSA2 (Hsp70 family chaperone SSA2)
- SSA3 (Hsp70 family ATPase SSA3)
- SSA4 (Hsp70 family chaperone SSA4)
- SSC1 (Hsp70 family ATPase SSC1)
- SSL2 (TFIIH/NER complex ATPase/helicase subunit SSL2)
- STE20 (mitogen-activated protein kinase kinase kinase kinase STE20)
- STE23 (metalloendopeptidase)
- SUI2 (translation initiation factor eIF2 subunit alpha)
- TDH1 (glyceraldehyde-3-phosphate dehydrogenase (phosphorylating) TDH1)
- TDH2 (glyceraldehyde-3-phosphate dehydrogenase (phosphorylating) TDH2)
- TDH3 (glyceraldehyde-3-phosphate dehydrogenase (phosphorylating) TDH3)
- TEF1 (translation elongation factor EF-1 alpha)
- TEF2 (translation elongation factor EF-1 alpha)
- TEL1 (DNA-binding protein kinase TEL1)
- TFS1 (Tfs1p)
- TOM40 (TOM complex pore protein TOM40)
- TUB3 (alpha-tubulin TUB3)
- UGA1 (4-aminobutyrate transaminase)
- ULA1 (Ula1p)
- VPS30 (beclin 1)
- VPS73 (putative sugar transporter)
- VTH1 (signal sequence-binding protein)
- VTH2 (signal sequence-binding protein)
- VVS1 (Vvs1p)
- XRN1 (chromatin-binding exonuclease XRN1)
- YAP1801 (Yap1801p)
- YAP1802 (Yap1802p)
- YDJ1 (type I HSP40 co-chaperone YDJ1)
- YHB1 (flavohemoglobin)
- YLR179C (uncharacterized protein)
- YNR065C (uncharacterized protein)
- YPS3 (aspartyl protease)
- YPS7 (putative aspartic endopeptidase)
- YUH1 (ubiquitin-specific protease YUH1)
